Organism: Homo sapiens
Source: Probes & Drugs

Targets (7):
- MTOR (mechanistic target of rapamycin kinase): biochemical pActivity 6.68
- PIK3CG (phosphatidylinositol-4,5-bisphosphate 3-kinase catalytic subunit gamma): biochemical pActivity 6.94
- PIK3R5 (phosphoinositide-3-kinase regulatory subunit 5): biochemical pActivity 6.94
- PIK3CB (phosphatidylinositol-4,5-bisphosphate 3-kinase catalytic subunit beta): biochemical pActivity 6.68
- PIK3CD (phosphatidylinositol-4,5-bisphosphate 3-kinase catalytic subunit delta): biochemical pActivity 6.97
- PIK3CA (phosphatidylinositol-4,5-bisphosphate 3-kinase catalytic subunit alpha): biochemical pActivity 8.14
- PIK3R1 (phosphoinositide-3-kinase regulatory subunit 1): biochemical pActivity 8.14

Compound: PD134378
